GO term: G protein-coupled serotonin receptor signaling pathway
Species: Danio rerio
Database: Gene Ontology annotations
Description: The series of molecular signals generated as a consequence of a G protein-coupled serotonin receptor binding to one of its physiological ligands.
Identifier: GO:0098664
Synonyms: G-protein coupled serotonin receptor signaling pathway
Parent terms: is a G protein-coupled receptor signaling pathway
Child terms with annotated genes: adenylate cyclase-inhibiting serotonin receptor signaling pathway (7); phospholipase C-activating serotonin receptor signaling pathway (2)
Aspect: biological process
Evidence codes: IEA electronic annotation

Genes annotated directly: involved in, IEA (10):
htr5aa, htr6, taar10a, htr7a, htr1fb, htr7d, htr7c, htr2cl1, htr2ab, htr7b

Further genes annotated to more specific terms (9):
htr1aa, htr1fa, htr2aa, htr2cl2, htr4, or90b1, or90e2, si:dkey-247m21.3, taar19s
